iModulon: AhpCF iModulon
Species: Vibrio natriegens ATCC 14048
Database: iModulonDB, dataset precise104
Function: Alleviation of oxidative stress
Category: Stress response
Method: independent component analysis of an RNA expression compendium
Expression variance explained: 2.23%

Member genes:
- ahpC (PN96_RS16355): alkyl hydroperoxide reductase subunit C [Post-translational modification, protein turnover, and chaperones]
- ahpF (PN96_RS16360): alkyl hydroperoxide reductase subunit F [Post-translational modification, protein turnover, and chaperones]
